GO term: protein polyglutamylation
Species: Caenorhabditis elegans
Database: Gene Ontology annotations
Description: The addition of one or more alpha-linked glutamyl units to the gamma carboxyl group of peptidyl-glutamic acid.
Identifier: GO:0018095
Parent terms: is a peptidyl-glutamic acid modification
Aspect: biological process
Evidence codes: IMP mutant phenotype

Genes annotated directly (3):
- dyf-1 (Tetratricopeptide repeat protein 30 homolog): involved in, IMP PMID:16049494
- ttll-11 (Tubulin polyglutamylase ttll-11): involved in, IMP PMID:27635036
- ttll-4 (Tubulin polyglutamylase ttll-4): involved in, IMP PMID:20519502; IMP PMID:27635036
